Phf5a (PHD finger protein 5A) (part 1 of 3)
Mus musculus, TFLink, small- and large-scale evidence

Targets (7902):
1500011B03Rik, 1600014C23Rik, 1700001K19Rik, 1700001O22Rik, 1700003F12Rik, 1700012A03Rik, 1700013G24Rik, 1700018B08Rik, 1700019A02Rik, 1700028K03Rik, 1700056E22Rik, 1700113H08Rik, 1810010H24Rik, 1810049J17Rik, 1810062G17Rik, 2010109A12Rik, 2210418O10Rik, 2310009B15Rik, 2310061I04Rik, 2410002F23Rik, 2610028H24Rik, 2700049A03Rik, 2810408A11Rik, 3110070M22Rik, 3300002I08Rik,
4930433I11Rik, 4930447C04Rik, 4930507D05Rik, 4930519G04Rik, 4930519P11Rik, 4930524J08Rik, 4930535I16Rik, 4930564D02Rik, 4931422A03Rik, 4932414N04Rik, 4933402D24Rik, 4933407L21Rik, 4933408J17Rik, 4933414I15Rik, 4933427D06Rik, 4933430I17Rik, 5730522E02Rik, 5730596B20Rik, 6430550D23Rik, 6820408C15Rik, 8030441M13Rik, 8030474K03Rik, 9030612E09Rik, 9130213A22Rik, 9130230L23Rik,
9430015G10Rik, 9530068E07Rik, A330017A19Rik, A3galt2, A530064D06Rik, A530084C06Rik, A730061H03Rik, A730071L15Rik, A830005F24Rik, A930002H24Rik, A930009A15Rik, A930033H14Rik, AA474408, Aacs, Aadacl2fm2, Aamdc, Aanat, Aar2, Aarsd1, Aasdh, Aatk, Abca1, Abca13, Abca14, Abca17,
Abca2, Abca3, Abca4, Abca5, Abca8a, Abcb1b, Abcb4, Abcb6, Abcb9, Abcc1, Abcc10, Abcc4, Abcc5, Abcc9, Abcd3, Abcf1, Abcg2, Abcg4, Abcg5, Abcg8, Abhd12, Abhd14a, Abhd14b, Abhd15, Abhd16a,
Abhd17a, Abhd17b, Abi1, Abi2, Abitram, Abl2, Ablim1, Ablim2, Abo, Abr, Abtb1, Abtb3, Acaa1a, Acaa1b, Acaca, Acad10, Acad11, Acad9, Acadl, Acads, Acan, Acap1, Acap3, Acat1, Acat2,
Acbd4, Acbd5, Acbd6, Accs, Ace, Ache, Acin1, Ackr4, Ackr5, Acly, Aco1, Acot1, Acot11, Acot13, Acox2, Acox3, Acp7, Acsf2, Acsl1, Acsl4, Acsl6, Acss1, Acss2, Actb, Actc1,
Actl11, Actl6a, Actn4, Actr1b, Actr3, Actr3b, Actr8, Acvr1, Acvr1b, Acvr1c, Acvr2a, Acvr2b, Acvrl1, Acy1, Acyp2, Ada, Adad1, Adam11, Adam15, Adam17, Adam18, Adam22, Adam23, Adam3, Adam33,
Adam8, Adamts1, Adamts10, Adamts12, Adamts14, Adamts16, Adamts17, Adamts19, Adamts2, Adamts20, Adamts3, Adamts6, Adamts7, Adamts8, Adamts9, Adamtsl1, Adamtsl2, Adamtsl3, Adamtsl4, Adap1, Adap2, Adar, Adarb1, Adat1, Adat3,
Adck2, Adck5, Adcy3, Adcy5, Adcy7, Adcy8, Adcy9, Adcyap1r1, Add1, Add3, Adgb, Adgra2, Adgra3, Adgrb1, Adgrb2, Adgrb3, Adgre1, Adgre5, Adgrg3, Adgrg5, Adgrg6, Adgrl1, Adgrl2, Adgrl3, Adgrl4,
Adgrv1, Adh6b, Adi1, Adipoq, Adk, Adm2, Adnp, Adora2b, Adra1a, Adra1d, Adra2b, Adra2c, Adrb3, Adrm1, Adsl, Adss2, Aebp1, Aebp2, Aen, Afap1l1, Afap1l2, Afdn, Aff1, Aff2, Aff4,
Afg2a, Afg3l1, Afg3l2, Afmid, Afp, Agap1, Agap3, Agbl2, Agbl3, Agbl5, Agfg1, Aggf1, Agl, Ago1, Ago2, Ago4, Agpat1, Agpat2, Agpat3, Agpat4, Agrn, Agtpbp1, Agtrap, Ahctf1, Ahcyl1,
Ahcyl2, Ahdc1, Ahnak2, Ahsa2, Aida, Aif1l, Aifm2, Aig1, Aimp1, Aimp2, Airim, Ak1, AK157302, Ak2, Ak3, Ak4, Ak5, Ak6, Ak9, Akap1, Akap13, Akap14, Akap7, Akap8, Akap9,
Akip1, Akirin2, Akna, Akr1b1, Akr1b10, Akr1cl, Akr7a5, Akt1, Akt2, Akt3, Aktip, Alas1, Aldh16a1, Aldh18a1, Aldh1a3, Aldh1l1, Aldh1l2, Aldh2, Aldh3a2, Aldh4a1, Aldh5a1, Aldh6a1, Aldh7a1, Aldh9a1, Aldoa,
Aldob, Aldoc, Alg1, Alg11, Alg2, Alg5, Alg9, Alk, Alkbh2, Alkbh4, Alkbh7, Alox12b, Alox12e, Alox15, Alox5ap, Alox8, Aloxe3, Alpi, Alpk2, Alpk3, Alpl, Als2cl, Alyref, Ambra1, Amdhd1,
Amdhd2, Amfr, Amigo1, Amotl1, Amotl2, Ampd1, Ampd2, Ampd3, Amph, Amz2, Anapc11, Anapc15, Anapc16, Anapc2, Anapc4, Anapc5, Anapc7, Angel2, Angptl6, Angptl7, Angptl8, Ank, Ank1, Ank2, Ank3,
Ankar, Ankef1, Ankfy1, Ankhd1, Ankib1, Ankle1, Ankle2, Ankmy2, Ankrd12, Ankrd13a, Ankrd13b, Ankrd13d, Ankrd16, Ankrd17, Ankrd2, Ankrd24, Ankrd27, Ankrd28, Ankrd29, Ankrd33, Ankrd34b, Ankrd37, Ankrd39, Ankrd40, Ankrd44,
Ankrd46, Ankrd52, Ankrd54, Ankrd6, Ankrd60, Ankrd63, Ankrd65, Ankrd66, Anks1, Anks1b, Ankzf1, Ano1, Ano9, Anp32a, Anp32e, Anpep, Antkmt, Antxr2, Antxrl, Anxa11, Anxa2, Anxa2r2, Anxa6, Anxa7, Anxa8,
Anxa9, Aoc1l1, Aox3, Ap1ar, Ap1b1, Ap1g1, Ap1g2, Ap1m2, Ap1s1, Ap2a1, Ap2a2, Ap2m1, Ap3b2, Ap3m1, Ap3s1, Ap4b1, Ap5b1, Ap5m1, Apaf1, Apba2, Apbb1ip, Apbb2, Apbb3, Apc, Apc2,
Apeh, Apela, Aplnr, Apoa5, Apob, Apoc2, Apoc3, Apod, Apol10b, Apol6, Apol7a, App, Appl2, Aqp5, Aqp7, Aqp8, Aqr, Arap1, Arap2, Arf1, Arf3, Arf4, Arfgap2, Arfgef2, Arglu1,
Arhgap1, Arhgap10, Arhgap20, Arhgap21, Arhgap22, Arhgap23, Arhgap24, Arhgap26, Arhgap27, Arhgap28, Arhgap29, Arhgap31, Arhgap33, Arhgap35, Arhgap39, Arhgap4, Arhgap44, Arhgap8, Arhgap9, Arhgdig, Arhgef1, Arhgef10, Arhgef10l, Arhgef11, Arhgef12,
Arhgef15, Arhgef16, Arhgef19, Arhgef2, Arhgef26, Arhgef33, Arhgef37, Arhgef38, Arhgef39, Arhgef4, Arhgef40, Arhgef5, Arhgef6, Arhgef7, Arid1a, Arid1b, Arid2, Arid3a, Arid3c, Arid4a, Arid4b, Arid5a, Arih1, Arih2, Ark2n,
Arl1, Arl10, Arl14ep, Arl14epl, Arl16, Arl2bp, Arl4a, Arl4c, Arl5b, Arl8a, Armc10, Armc6, Armc8, Armc9, Armcx6, Armh1, Armh2, Arnt, Arnt2, Arpc1a, Arpc1b, Arpc4, Arpc5, Arpp19, Arrb1,
Arrdc2, Arrdc4, Arrdc5, Art3, Art4, Arv1, Arvcf, Asah1, Asap1, Asap2, Asb1, Asb14, Asb2, Asb3, Asb7, Asb9, Ascc1, Ascc2, Ascc3, Ascl1, Asf1b, Asgr1, Ash1l, Ash2l, Asic1,
Asic2, Asic4, Asl, Asnsd1, Aspa, Aspdh, Asphd2, Aspn, Asprv1, Aspscr1, Ass1, Astl, Asxl1, Asxl2, Asxl3, Atad1, Atad2b, Atad3a, Atad5, Atf1, Atf5, Atf6b, Atf7ip, Atg10, Atg12,
Atg13, Atg16l2, Atg2a, Atg2b, Atg4b, Atg4c, Atg7, Atg9b, Atl1, Atn1, Atoh7, Atoh8, Atosa, Atp11a, Atp11b, Atp12a, Atp13a1, Atp13a2, Atp13a3, Atp13a4, Atp1a1, Atp1a3, Atp1a4, Atp1b1, Atp1b3,
Atp2a1, Atp2a2, Atp2b2, Atp2c2, Atp4a, Atp5f1b, Atp5f1c, Atp5f1d, Atp5f1e, Atp5mc1, Atp5mc3, Atp5me, Atp5mk, Atp5pb, Atp5pd, Atp5po, Atp6ap1l, Atp6v0a1, Atp6v0a2, Atp6v0a4, Atp6v0c, Atp6v1a, Atp6v1b2, Atp6v1f, Atp6v1h,
Atp7b, Atp8a2, Atp8b1, Atp8b2, Atp8b3, Atp9a, Atpaf1, Atpaf2, Atpsckmt, Atr, Atrn, Atrnl1, Atxn1l, Atxn2, Atxn2l, Atxn7, Atxn7l1, Atxn7l2, Atxn7l3, Atxn7l3b, AU040320, AU041133, Aurka, Aurkaip1, Aurkb,
Auts2, Avpr1b, AW554918, Axin1, Axin2, Axl, AY074887, Azgp1, Azi2, Azin1, Azin2, B3galt1, B3galt5, B3galt6, B3gat1, B3glct, B3gnt2, B3gnt9, B4galt2, B4galt3, B4galt4, B4galt5, B930094E09Rik, B9d1, Baat,
Babam2, Bacc1, Bace1, Bach1, Bach2, Bad, Bag1, Bag2, Bag4, Bag5, Bag6, Bahd1, Baiap2, Baiap2l1, Baiap2l2, Baiap3, Bambi, Banf1, Banp, Bap1, Barhl1, Barhl2, Basp1, Batf, Batf2,
Batf3, Baz2b, BB014433, Bbc3, Bbip1, Bbof1, Bbs10, Bbs12, Bbs2, Bbs9, Bbx, BC024978, BC034090, BC049762, BC106179, Bcam, Bcan, Bcar3, Bcas1, Bcas3, Bcat1, Bcat2, Bccip, Bckdhb, Bckdk,
Bcl11a, Bcl11b, Bcl2, Bcl2l12, Bcl2l13, Bcl2l14, Bcl3, Bcl6, Bcl7a, Bcl7b, Bcl7c, Bcl9, Bclaf3, Bco1, Bcor, Bcs1l, Bdnf, Bdp1, Bean1, Begain, Bend3, Bend4, Bend6, Bend7, Best1,
Best2, Best3, Bet1l, Bfsp2, Bglap, Bglap3, Bhlhe40, Bhlhe41, Bhmt2, Bicc1, Bicd1, Bicd2, Bid, Birc2, Birc3, Birc5, Birc6, Blcap, Blm, Blmh, Bloc1s1, Bloc1s6, Bltp1, Bltp3a, Blvrb,
Bmf, Bmi1, Bmp7, Bmp8a, Bmp8b, Bmper, Bmpr1a, Bmpr1b, Bmpr2, Bnc1, Bnc2, Bnip2, Bnip3, Bod1, Bok, Bola2, Bola3, Boll, Bop1, Bora, Bpgm, Bpifa3, Bpifa5, Bpifb4, Braf,
Brap, Brca1, Brca2, Brd1, Brd2, Brd3, Brd4, Brd7, Brdt, Brf1, Brf2, Bri3, Bri3bp, Brinp1, Brip1, Brme1, Brpf1, Brpf3, Brsk1, Brsk2, Brwd1, Bscl2, Bsdc1, Bsn, Btbd1,
Btbd10, Btbd16, Btbd18, Btbd19, Btbd2, Btbd6, Btbd7, Btc, Btf3, Btf3l4, Btg3, Btnl10, Btnl9, Bub1, Bud23, Bud31, C130050O18Rik, C1galt1, C1qa, C1qtnf12, C1qtnf2, C1qtnf3, C1rl, C2, C2cd3,
C3, C4b, C8g, Ca11, Ca12, Ca2, Ca3, Ca4, Ca6, Ca7, Ca8, Ca9, Cab39, Cabp1, Cabp2, Cabp4, Cabyr, Cacna1a, Cacna1b, Cacna1c, Cacna1g, Cacna1h, Cacna1i, Cacna1s, Cacna2d1,
Cacna2d2, Cacna2d3, Cacnb1, Cacnb2, Cacnb3, Cacng1, Cacng2, Cacng4, Cacng5, Cacng7, Cad, Cadm1, Cadm4, Cadps2, Cage1, Calcoco1, Calhm1, Calhm6, Calm1, Calm2, Calm3, Calml4, Caln1, Calr, Camk1,
Camk2b, Camk2d, Camk2g, Camk2n2, Camkk1, Camkk2, Camp, Camsap1, Camta1, Camta2, Cand1, Cant1, Cap2, Capn1, Capn10, Capn2, Capn3, Capn5, Caprin1, Caprin2, Capstert, Capza1, Capza2, Capzb, Card10,
Card11, Card19, Carf, Carinh, Carm1, Carmil1, Carmil3, Carns1, Cars1, Cars2, Casc3, Casd1, Caskin1, Caskin2, Casp2, Casp3, Casp6, Casp7, Casp8, Casp8ap2, Casp9, Casr, Cast, Castor1, Castor2,
Casz1, Catsper2, Catspere2, Catsperg1, Catsperz, Cavin1, Cbarp, Cbfa2t2, Cbfa2t3, Cblc, Cbll1, Cbln1, Cbln2, Cbln4, Cbs, Cbx2, Cbx4, Cbx7, Cby1, Cc2d1a, Cc2d2a, Ccbe1, Ccdc102a, Ccdc106, Ccdc112,
Ccdc116, Ccdc12, Ccdc122, Ccdc136, Ccdc137, Ccdc138, Ccdc146, Ccdc148, Ccdc149, Ccdc15, Ccdc157, Ccdc162, Ccdc167, Ccdc169, Ccdc17, Ccdc171, Ccdc177, Ccdc178, Ccdc179, Ccdc18, Ccdc186, Ccdc187, Ccdc200, Ccdc3, Ccdc30,
Ccdc33, Ccdc38, Ccdc40, Ccdc42, Ccdc47, Ccdc59, Ccdc6, Ccdc60, Ccdc61, Ccdc63, Ccdc71, Ccdc77, Ccdc88a, Ccdc92, Ccdc92b, Ccdc97, Ccer1, Ccer2, Cchcr1, Cckar, Ccl1, Ccl24, Ccl25, Ccl26, Ccl28,
Ccl5, Ccl7, Ccm2, Ccm2l, Ccn2, Ccn6, Ccna1, Ccna2, Ccnb1ip1, Ccnd2, Ccnd3, Ccne1, Ccne2, Ccng2, Ccnh, Ccnjl, Ccnk, Ccnl1, Ccnl2, Ccnt1, Ccnyl1, Ccs, Ccsap, Ccser1, Ccser2,
Cct3, Cct5, Cd160, Cd164, Cd164l2, Cd180, Cd19, Cd200r1, Cd200r3, Cd209a, Cd22, Cd244a, Cd248, Cd24a, Cd2ap, Cd300ld, Cd300lg, Cd34, Cd37, Cd47, Cd48, Cd5, Cd6, Cd63, Cd68,
Cd72, Cd74, Cd83, Cd84, Cda, Cdan1, Cdc123, Cdc14a, Cdc14b, Cdc16, Cdc20, Cdc23, Cdc25a, Cdc25b, Cdc26, Cdc34, Cdc37l1, Cdc42, Cdc42bpa, Cdc42ep3, Cdc42ep4, Cdc42ep5, Cdc42se1, Cdc42se2, Cdc50b,
Cdc6, Cdc7, Cdc73, Cdca2, Cdca4, Cdca5, Cdca7, Cdca7l, Cdca8, Cdcp2, Cdh1, Cdh15, Cdh2, Cdh23, Cdh24, Cdh4, Cdh7, Cdhr4, Cdiptos, Cdk1, Cdk11b, Cdk12, Cdk14, Cdk15, Cdk17,
Cdk18, Cdk20, Cdk2ap1, Cdk5rap1, Cdk6, Cdk8, Cdk9, Cdkl2, Cdkn1a, Cdkn1b, Cdkn2a, Cdkn2c, Cdnf, Cdon, Cdpf1, Cdr2, Cdr2l, Cds2, Cdt1, Cdv3, Cdx1, Cebpd, Cebpg, Cebpzos, Cecr2,
Cel, Cela1, Cela3b, Celf1, Celf2, Celf3, Celf4, Celf5, Celf6, Celsr1, Celsr2, Celsr3, Cenatac, Cend1, Cenpa, Cenpn, Cenpo, Cenps, Cenpu, Cep104, Cep112, Cep120, Cep126, Cep128, Cep135,
Cep164, Cep192, Cep250, Cep295, Cep295nl, Cep350, Cep57l1, Cep83, Cep85, Cep89, Cep95, Cept1, Cercam, Cerk, Cers1, Cers3, Cers5, Cers6, Cetn4, Cfap100, Cfap119, Cfap206, Cfap210, Cfap251, Cfap298,
Cfap300, Cfap36, Cfap410, Cfap46, Cfap52, Cfap54, Cfap69, Cfap70, Cfap74, Cfap77, Cfap97, Cftr, Cgas, Cggbp1, Chac1, Chadl, Chaf1b, Champ1, Chat, Chchd1, Chchd4, Chchd7, Chd1l, Chd3, Chd4,
Chd6, Chd7, Chdh, Chek2, Chfr, Chga, Chi3l1, Chid1, Chit1, Chmp1a, Chmp5, Chmp6, Chn1, Chn2, Chordc1, Chp2, Chpf, Chpf2, Chpt1, Chrac1, Chrd, Chrdl2, Chrm1, Chrm3, Chrna10,
Chrna3, Chrna4, Chrna7, Chrna9, Chrnb1, Chrnb2, Chrne, Chrng, Chst14, Chtf18, Chtf8, Ciao1, Ciao2b, Ciart, Cib1, Cib2, Cic, Cilk1, Cimap1a, Cimap1b, Cimap1d, Cimap2, Cimip5, Cinp, Cip2a,
Cipc, Cirbp, Cisd2, Cish, Cit, Cited1, Ciz1, CK137956, Ckap4, Ckap5, Ckb, Ckm, Cks1brt, Cks2, Clasp1, Clasrp, Clba1, Clcc1, Clcf1, Clcn2, Clcn7, Cldn10, Cldn11, Cldn12, Cldn16,
Cldn19, Cldn24, Cldn7, Cldnd1, Clec10a, Clec12a, Clec12b, Clec16a, Clec2l, Clec3a, Clgn, Clic1, Clic3, Clic6, Clint1, Clip1, Clip2, Clip3, Clk2, Cln3, Cln6, Clp1, Clps, Clpsl2, Clptm1l,
Clpx, Clstn1, Clstn2, Clstn3, Cltb, Cltc, Clu, Cluh, Clvs1, Cmas, Cmc2, Cmip, Cmklr1, Cmtm2a, Cmtm2b, Cmtm4, Cmtm7, Cmtm8, Cmtr1, Cnbd2, Cnep1r1, Cnga3, Cnih2, Cnksr1, Cnmd,
Cnn2, Cnn3, Cnnm1, Cnnm3, Cnnm4, Cnot11, Cnot2, Cnot3, Cnot4, Cnot6, Cnot6l, Cnot7, Cnp, Cnppd1, Cnr1, Cnr2, Cnrip1, Cntfr, Cntln, Cntn1, Cntn2, Cntn4, Cntn5, Cntnap3, Cntrl,
Cntrob, Coa5, Coa8, Coasy, Cobl, Cobll1, Coch, Cog4, Cog7, Col10a1, Col11a2, Col12a1, Col13a1, Col14a1, Col15a1, Col16a1, Col17a1, Col19a1, Col1a1, Col1a2, Col23a1, Col24a1, Col25a1, Col26a1, Col27a1,
Col28a1, Col2a1, Col4a1, Col4a2, Col5a1, Col5a3, Col6a4, Col7a1, Col8a2, Col9a3, Colec12, Commd1, Commd1b, Commd3, Commd7, Comt, Copb2, Copg1, Copg2, Cops3, Cops4, Cops7b, Cops9, Coq10b, Coq2,
Coq5, Coq6, Coq8a, Coq9, Coro1b, Coro1c, Coro2b, Coro6, Coro7, Cort, Cox15, Cox16, Cox17, Cox18, Cox19, Cox4i1, Cox4i2, Cox6c, Cox7a2, Cox8c, Cpa1, Cpa3, Cpa4, Cpeb1, Cpeb3,
Cpeb4, Cplane1, Cplx1, Cplx3, Cpm, Cpn2, Cpne1, Cpne2, Cpne5, Cpne6, Cpne7, Cpne8, Cpsf2, Cpsf3, Cpsf4, Cpsf4l, Cpsf6, Cpxm1, Cpxm2, Cpz, Crabp1, Crabp2, Cracd, Cracdl, Cracr2a,
Cracr2b, Crat, Crb2, Crb3, Crcp, Creb1, Creb3l2, Crebl2, Crebzf, Creg1, Creld1, Crem, Crhr1, Crip1, Crip2, Cript, Cripto, Crispld2, Crlf3, Crls1, Crmp1, Crocc, Crot, Crtac1, Crtc1,
Crtc2, Crtc3, Cry1, Cry2, Cryab, Cryba2, Crybb1, Crybb2, Crybb3, Crybg1, Crybg2, Crym, Cryz, Cryzl1, Csdc2, Csde1, Cse1l, Csf1r, Csf2, Csf2ra, Csf3r, Csgalnact1, Csk, Csmd1, Csmd2,
Csmd3, Csnk1a1, Csnk1d, Csnk1e, Csnk1g1, Csnk1g2, Csnk2a1, Csnk2a2, Csnk2a2ip, Csnk2b, Cspg4, Cspg4b, Cspg5, Cspp1, Csrnp1, Csrnp2, Cst12, Cst9, Cstad, Cstdc2, Cstf3, Ctbp1, Ctbp2, Ctbs, Ctc1,
Ctcf, Ctdp1, Ctdspl, Cth, Cthrc1, Ctla2a, Ctnna1, Ctnnal1, Ctnnb1, Ctnnbl1, Ctns, Ctps1, Ctsa, Ctse, Ctsh, Ctso, Ctsz, Cttn, Cttnbp2nl, Ctu2, Cuedc1, Cuedc2, Cul1, Cul2, Cul4a,
Cul4b, Cul7, Cul9, Cuta, Cux1, Cux2, Cwc15, Cwc27, Cwf19l2, Cwh43, Cxcl10, Cxcl11, Cxcl12, Cxcl16, Cxcr4, Cxxc4, Cyb561, Cyb561d2, Cyb5a, Cyb5d1, Cyb5d2, Cyb5r1, Cyb5r3, Cyb5rl, Cybc1,
Cycs, Cyfip2, Cygb, Cyhr1, Cyp1b1, Cyp24a1, Cyp26a1, Cyp27a1, Cyp27b1, Cyp2ab1, Cyp2s1, Cyp2t4, Cyp2u1, Cyp46a1, Cyp4b1, Cyp4f13, Cyp4f14, Cyp4f39, Cyp51, Cyp7b1, Cypt4, Cyren, Cyria, Cyrib, Cys1,
Cysltr2, Cysrt1, Cyth1, Cyth2, Cyth3, D130043K22Rik, D16Ertd472e, D1Pas1, D330020A13Rik, D3Ertd751e, D430041D05Rik, D630045J12Rik, D930048N14Rik, Dab1, Dab2ip, Dact1, Dact2, Dagla, Dand5, Dao, Dap, Dap3, Dapk3, Dars2, Daxx,
Dazap1, Dazap2, Dazl, Dbf4, Dbn1, Dbndd1, Dbndd2, Dbp, Dcaf1, Dcaf13, Dcaf15, Dcaf17, Dcaf5, Dcaf6, Dcaf8, Dcakd, Dcbld1, Dcdc2a, Dchs1, Dclk2, Dclre1a, Dcp2, Dctd, Dctn1, Dctn3,
Dctn6, Dcun1d1, Dcun1d4, Dda1, Ddhd1, Ddit4, Ddit4l, Ddr1, Ddx17, Ddx18, Ddx19a, Ddx19b, Ddx27, Ddx31, Ddx39a, Ddx43, Ddx47, Ddx49, Ddx51, Ddx55, Ddx56, Ddx6, Deaf1, Def6, Def8,
Defb1, Defb21, Defb28, Defb42, Degs1, Degs2, Dennd10, Dennd11, Dennd1a, Dennd2a, Dennd2c, Dennd3, Dennd4b, Dennd5a, Dennd5b, Dennd6b, Denr, Depdc1a, Depdc1b, Depdc5, Derpc, Desi1, Desi2, Det1, Deup1,
Dffb, Dgcr6, Dgka, Dgkb, Dgkd, Dgkh, Dgki, Dgkq, Dgkz, Dhdh, Dhfr, Dhps, Dhrs1, Dhrs9, Dhx15, Dhx16, Dhx30, Dhx32, Dhx33, Dhx35, Dhx37, Dhx38, Dhx58, Diablo, Diaph1,
Diaph2, Dido1, Dip2b, Dipk1a, Dipk1b, Dipk1c, Dipk2a, Dipk2b, Dis3l, Dis3l2, Disp3, Dixdc1, Dkk2, Dkk3, Dlec1, Dlg1, Dlg2, Dlg4, Dlg5, Dlgap3, Dlgap4, Dlk1, Dll1, Dlst, Dlx1,
Dlx2, Dlx4, Dlx6, Dmap1, Dmbx1, Dmc1, Dmgdh, Dmpk, Dmrt1, Dmrt3, Dmrta1, Dmtf1, Dmtn, Dmwd, Dmxl1, Dna2, Dnaaf10, Dnaaf8, Dnah10, Dnah17, Dnah2, Dnah6, Dnah7a, Dnah9, Dnai1,
Dnai3, Dnai4, Dnaja1, Dnaja2, Dnaja3, Dnaja4, Dnajb11, Dnajb14, Dnajb2, Dnajb3, Dnajb4, Dnajc1, Dnajc10, Dnajc11, Dnajc14, Dnajc21, Dnajc27, Dnajc28, Dnajc5, Dnajc6, Dnajc7, Dnajc8, Dnajc9, Dnal1, Dnase1l3,
Dnase2a, Dnd1, Dnlz, Dnm1, Dnm2, Dnmt1, Dnmt3a, Dnmt3b, Dnmt3l, Dnttip1, Dnttip2, Doc2a, Doc2b, Dock1, Dock10, Dock9, Dohh, Dok2, Dok3, Dok4, Dok6, Dok7, Dolk, Dolpp1, Donson,
Dop1a, Dot1l, Dpep2, Dpep3, Dpf1, Dph1, Dph6, Dph7, Dpm1, Dpm2, Dpm3, Dpp10, Dpp7, Dpp8, Dppa3, Dppa5a, Dpy19l1, Dpy19l3, Dpy19l4, Dpy30, Dpysl2, Dpysl3, Dpysl5, Dram1, Dram2,
Drc1, Drc10, Drd1, Drd2, Drd3, Drd4, Drg1, Drg2, Drgx, Drosha, Dsc3, Dsel, Dsn1, Dsp, Dst, Dstyk, Dtl, Dtnb, Dtx1, Dtx4, Dtymk, Dus2, Dus3l, Dusp1, Dusp10,
Dusp14, Dusp15, Dusp16, Dusp18, Dusp19, Dusp2, Dusp22, Dusp4, Dusp5, Dusp7, Dux, Duxf4, Dvl1, Dvl2, Dvl3, Dxo, Dydc2, Dync1h1, Dync1i1, Dync2h1, Dynll1, Dynll2, Dynlrb1, Dynlt1, Dyrk1a,
Dyrk1b, Dyrk4, Dysf, Dytn, Dzip1, Dzip1l, E030018B13Rik, E030030I06Rik, E130114P18Rik, E230025N22Rik, E2f3, E2f7, E2f8, Eaf1, Eapp, Ears2, Ebag9, Ebf2, Ebf4, Ebpl, Ece1, Ece2, Ech1, Echdc1, Echdc2,
Echdc3, Echs1, Eci1, Eci2, Eci3, Ecpas, Ecscr, Ecsit, Edc4, Edem2, Edf1, Edn3, Eea1, Eef1a1, Eef1akmt2, Eef1akmt4, Eef1d, Eef2kmt, Eeig1, Efcab12, Efcab14, Efcab5, Efcab7, Efemp1, Efemp2,
Efhc1, Efhd2, Efna3, Efna5, Efnb2, Efnb3, Efr3a, Eftud2, Egfl7, Egflam, Egfr, Egln1, Egln2, Egr1, Egr2, Egr4, Ehbp1, Ehd1, Ehd4, Ehmt1, Ehmt2, Ei24, Eif1a, Eif1ad, Eif1b,
Eif2a, Eif2ak4, Eif2b1, Eif2b2, Eif2b3, Eif2b4, Eif2s1, Eif3b, Eif3i, Eif4a1, Eif4a2, Eif4b, Eif4e, Eif4e2, Eif4e3, Eif4ebp1, Eif4ebp2, Eif4enif1, Eif4g1, Eif4g2, Eif4g3, Eif5, Eif5a, Eif5b, Eif6,
Elapor1, Elavl1, Elavl2, Elavl4, Elf1, Elf2, Elfn2, Elk4, Ell, Elmo1, Elmo2, Elmod1, Elmod3, Eln, Eloc, Elovl1, Elovl2, Elovl4, Elovl5, Elovl6, Elp1, Elp2, Elp5, Emc6, Emc8,
Emc9, Eme2, Emg1, Emid1, Emilin2, Emilin3, Eml1, Eml5, Emp1, Emp2, Emx1, Enah, Enc1, Eng, Engase, Enkd1, Eno1, Eno2, Enoph1, Enpp1, Entpd1, Entpd2, Entpd3, Entpd5, Entpd6,
Entpd7, Entr1, Entrep1, Entrep2, Entrep3, Ep300, Ep400, Epb41, Epb41l1, Epb41l3, Epb41l4b, Epb41l5, Epb42, Epg5, Epha1, Epha10, Epha2, Epha6, Epha7, Ephb2, Ephb3, Ephb4, Ephb6, Ephx4, Epm2a,
Epn1, Epn2, Eps15, Eps8, Eps8l1, Eps8l2, Erbb3, Erbb4, Erbin, Erc1, Ercc1, Ercc2, Ercc4, Erfe, Ergic1, Ergic2, Ergic3, Eri1, Eri2, Erich2, Erlec1, Erlin1, Ern1, Erp27, Erp29,
Erp44, Errfi1, Esam, Esco1, Esd, Espn, Esr1, Esrp1, Esrp2, Esrra, Esrrb, Esrrg, Esyt3, Etfa, Etfbkmt, Etfdh, Ethe1, Etl4, Etnk1, Etnk2, Ets1, Ets2, Etv3, Etv4, Etv6,
Evc, Evc2, Evi5, Evi5l, Evl, Ewsr1, Exo1, Exo5, Exoc1l, Exoc4, Exoc6b, Exoc8, Exosc1, Exosc2, Exosc3, Exosc4, Exosc7, Exosc8, Exosc9, Ext1, Ext2, Extl2, Eya2, Eya3, Eya4,
Ezh1, Ezr, F10, F12, Fa2h, Fabp12, Fabp5, Fabp6, Fabp9, Fads1, Fads6, Faf1, Fahd1, Faim, Faiml, Fam110b, Fam110d, Fam117a, Fam117b, Fam120a, Fam124b, Fam131a, Fam131b, Fam133b, Fam135a,
Fam151a, Fam162b, Fam163a, Fam167a, Fam169b, Fam171a1, Fam171a2, Fam174b, Fam174c, Fam178b, Fam180a, Fam184a, Fam185a, Fam187a, Fam193a, Fam199x, Fam209, Fam20c, Fam216a, Fam217b, Fam219a, Fam219b, Fam221a, Fam221b, Fam222a,
Fam227a, Fam227b, Fam228a, Fam228b, Fam229a, Fam234a, Fam241a, Fam241b, Fam32a, Fam53b, Fam53c, Fam72a, Fam76a, Fam78a, Fam81a, Fam89a, Fam89b, Fam8a1, Fam98c, Fanca, Fancd2, Fance, Fancf, Fank1, Farsa,
Farsb, Fasn, Fastk, Fat1, Fat2, Fat3, Fat4, Fau, Fbf1, Fblim1, Fbll1, Fbln1, Fbln2, Fbp1, Fbp2, Fbrs, Fbrsl1, Fbxl12, Fbxl13, Fbxl14, Fbxl17, Fbxl20, Fbxl3, Fbxl5, Fbxl7,
Fbxo10, Fbxo11, Fbxo17, Fbxo2, Fbxo22, Fbxo24, Fbxo27, Fbxo28, Fbxo30, Fbxo32, Fbxo33, Fbxo34, Fbxo36, Fbxo39, Fbxo40, Fbxo41, Fbxo44, Fbxo47, Fbxo5, Fbxo6, Fbxo7, Fbxw10, Fbxw11, Fbxw17, Fbxw2,
Fbxw26, Fbxw27, Fbxw4, Fbxw5, Fbxw7, Fcer1g, Fcgr4, Fcho1, Fchsd1, Fchsd2, Fcmr, Fcna, Fcrl1, Fcrla, Fdx1, Fdx2, Fdxacb1, Fdxr, Fem1a, Fer1l4, Ferd3l, Fermt1, Fermt2, Fermt3, Fes,
Fez1, Fgd2, Fgd3, Fgd4, Fgd5, Fgd6, Fgf14, Fgf2, Fgf20, Fgf22, Fgf4, Fgf7, Fgf9, Fgfr1, Fgfr2, Fgfr3, Fggy, Fhdc1, Fhip1a, Fhip2a, Fhip2b, Fhl2, Fhl4, Fhod1, Fibcd1,
Fibp, Fig4, Fignl1, Filip1, Fip1l1, Fjx1, Fkbp10, Fkbp11, Fkbp1a, Fkbp1b, Fkbp5, Fkbp8, Fkrp, Flii, Flna, Flnc, Flot1, Flot2, Flrt2, Flt1, Flvcr1, Flywch1, Fmn1, Fmn2, Fmnl1,
Fmnl2, Fmnl3, Fmo1, Fmo2, Fn1, Fnbp1, Fndc1, Fndc10, Fndc3b, Fndc4, Fndc5, Fnip2, Fntb, Focad, Folr1, Fos, Foxa1, Foxa2, Foxd2, Foxh1, Foxi3, Foxj2, Foxj3, Foxk1, Foxk2,
Foxl1, Foxm1, Foxn3, Foxn4, Foxo3, Foxp1, Foxp4, Foxr1, Foxs1, Fpgs, Fpr1, Fras1, Frem1, Frem2, Frg2f1, Frmd3, Frmd4a, Frmd5, Frmd6, Frmpd1, Frrs1l, Frs2, Frs3, Fry, Fryl,
Frzb, Fscn1, Fscn2, Fsd1l, Fst, Fstl1, Fstl4, Ftl1, Fubp1, Fubp3, Fuca2, Fuom, Fus, Fut1, Fut7, Fut8, Fut9, Fxr1, Fxr2, Fxyd1, Fxyd3, Fxyd5, Fyb1, Fyttd1, Fzd3,
Fzd6, Fzd8, Fzd9, Fzr1, G2e3, G3bp2, G6pc1, Gaa, Gab2, Gabarap, Gabarapl2, Gabbr1, Gabpb1, Gabpb2, Gabra1, Gabra2, Gabrb3, Gabrd, Gad1, Gad2, Gadd45g, Gak, Gal3st1, Gal3st3, Galc,
Galk2, Galns, Galnt1, Galnt10, Galnt11, Galnt12, Galnt16, Galnt17, Galnt2, Galnt4, Galnt6, Galnt9, Galr2, Gan, Gapdh, Gapvd1, Gar1, Garin2, Garin3, Garin4, Garre1, Gas2, Gas2l1, Gas7, Gast,
Gata2, Gata3, Gata3os, Gata3un, Gata4, Gata5, Gatad2b, Gatb, Gatd1, Gatd3a, Gatm, Gba1, Gba2, Gbf1, Gbp2, Gbx2, Gcc1, Gcc2, Gcgr, Gck, Gclc, Gclm, Gcn1, Gcsam, Gcsh,
Gda, Gdap1, Gde1, Gdf1, Gdf10, Gdf11, Gdf2, Gdf5, Gdf9, Gdi1, Gdpd4, Gdpgp1, Gem, Gemin2, Gen1, Get4, Gfap, Gfer, Gfi1b, Gfod2, Gfra1, Gfra2, Gfra4, Gfy, Gga3,
Ggact, Ggcx, Ggnbp2, Ggps1, Ggt1, Ggt5, Ggt7, Ggta1, Ghitm, Ghrl, Ghsr, Gid4, Gigyf1, Gimap5, Gimap7, Gimap8, Gins1, Gins2, Gip, Gipc2, Gipc3, Gipr, Git1, Git2, Gjb5
